Gene set: HS578T (part 1 of 2)
Species: Homo sapiens
Database: Harmonizome dataset Heiser et al., PNAS, 2011 Cell Line Gene Expression Profiles
Set type: cell line
Association: gene-cell line associations by differential expression of gene across cell lines
Measurement: gene expression by microarray

High expression (2107):
ITGA8, GAGE12C, KCTD16, RELN, SFRP4, CDH12, FHL1, SYNE1, GAGE10, ARHGAP20, SULF1, EBF2, TFAP2D, LRRC32, MAGEA11, HHIP, CNBD1, LPXN, PRRX1, SCN3A, FLNC, EFEMP2, SGIP1, LOXL3, IL23R,
DPYSL3, CD69, ADAMTSL1, GCKR, LRRC2, GDNF, TCL1A, NEK10, CCN4, LRRTM4, SCN2A, SLC26A4, ADAMTS5, NEXN, COL6A3, OR51B5, OR5B21, C1QTNF2, C7, MYOCD, DOK5, LDB2, KY, TNFRSF11B, THY1,
SELPLG, TEK, HBG2, FBN1, PRDM7, RIC8A, GAGE1, NEGR1, TMEM158, GAGE13, PDGFRA, VCX, MAP1A, PLCZ1, OR51B4, RNH1, HAS2, DEAF1, GNAT2, CD151, FOXD1, TRGV3, ADAMTSL5, ZFPM2, SH2B3,
SLC45A2, APCDD1L, TRAM2, GDF6, PTDSS2, SEMA4F, SEMA7A, VCL, LYRM7, MYLK, LY6K, TMEM132B, MICAL2, PLPP4, RGMB, PSMD13, ADM, EMP3, PLAT, FAM43A, POLR2L, CSMD1, PSMC3IP, BET1L, IMPG2,
ITGA11, MIGA1, KBTBD8, SH3BGRL3, KLRC4, ITIH5, LIMS3, ADAMTS16, SPOCK1, DLC1, ATRIP, CD33, MBNL1, RGS5, OPCML, SPOCD1, CCN3, APC, CCN2, SEC61A1, RTL3, PPP3CC, OPN1SW, RHOXF2, UBIAD1,
PDCD1LG2, CCDC15, PLPP3, KIRREL3, ADAMTS12, HIC1, DOCK5, WRN, ITGA5, CFH, CENPQ, VCX2, PAPPA, BCAP29, ADAMTS1, LTBP1, MYH9, TXNDC2, PPP1R15A, LSAMP, FOXC2, SLC22A14, TMEM44, STOML1, AXL,
TCF19, OSR1, TNFRSF10D, CCDC14, TPM2, TSPAN4, POFUT4, SLC25A46, ANKRD13C, SLC36A1, VCX3A, FGF1, WDR36, LIMS1, VCX3B, OSBPL11, OR51I1, H4C1, GCM1, GPR176, PLAG1, CLSPN, ITGBL1, EBF1, H2BP1,
GOLIM4, TSHZ3, CNTNAP3, PBRM1, SOCS5, WNT5A, CARD10, ARC, DRD1, RHOXF2B, CIP2A, JCAD, COL1A1, SERPIND1, TGFB1I1, SV2A, MYADM, MAN2A1, HTR3D, RFLNB, CALD1, RPS6KA2, WNT5B, CKAP2L, SSR3,
INHBA, SLC35A5, SLC4A7, NPR2, DPPA4, KCNK2, CMKLR2, PLAC8L1, DNAJB4, HBB, PTN, IL5, SRGN, GDAP1, LMO7, RND3, CLIC4, PHETA2, LZTS1, ZBTB17, EID2B, GRIK2, MGLL, NXF5, PAG1,
KATNAL1, ADAM19, TMEM168, TMEM171, GBE1, VCAN, LIMS2, RRM2, ZBTB38, FLACC1, DDAH1, KCNQ5, INPP5B, STX1A, BMPER, PLCB1, CDH6, THOC5, CPOX, SLC22A13, FCHSD1, OR6C1, CSPP1, LRRC38, GARRE1,
H2AC8, MMP3, TSSC4, KLF17, PRIM2, ANTXR2, NCDN, TLR10, PRR16, ELOVL1, POP1, PLN, ELOA, HBE1, DPF1, BDNF, HS3ST3A1, CAP1, COL7A1, SRM, TNPO3, ABCC9, HEG1, GLI2, COL6A1,
COL1A2, FMO3, MFAP2, SCG5, EMILIN1, CALHM5, COL6A2, TLR4, MYH8, POSTN, CPXM2, PRSS21, PDE1C, ITGB3, PCDH15, LRRN3, F2RL2, PDGFRB, NXF2, PASD1, MPP4, NRXN1, ADAMTS2, FMR1NB, CNTN6,
MAGI2, VGLL3, COL5A3, FOXR2, FBXL7, H2BC1, MN1, ABCA8, CAMK4, HCN2, TMEM119, TTC31, VCY, MYO16, COL15A1, CHID1, CNTN5, GLIS1, ICMT, FYN, BNC2, LUZP2, COL13A1, DELE1, TMEM156,
TMEM115, CCDC80, IGFBP7, ERCC2, COL4A1, SLC4A4, RER1, ITGB3BP, ZNF445, RFPL4A, MMP2, FLI1, SLC8A1, NOSIP, PBLD, PCDHB18P, COL16A1, RBMS3, RAB11FIP5, SLC25A22, PARVA, ANKRD44, RRS1, CSPG4, CEP164,
NLGN4X, SLC16A7, FAM106A, LY96, DHDDS, IL17B, FLT3LG, BBX, TTC28, TRIOBP, FN1, RPA2, ADSL, NOC2L, TAGLN, ANLN, TMEM47, E2F7, FAM27C, USP1, BCL7B, DPY19L2P2, RUNX1T1, GIP, IL11,
NTF3, TGOLN2, GLIPR1, RNF167, TMEM43, SAGE1, CREB3L2, SERPINE1, CCDC85B, RGS20, DSEL, XYLT1, POLR3D, OR2T29, PMM1, TGS1, ACTG2, SLC22A4, EIF4A1, MYCT1, PTGER4, GNG12, COL23A1, TXLNA, ROBO2,
RABGEF1, PLP1, ANGPT1, CDH2, MRTO4, TOPBP1, FOSL1, NCAPG, YIPF5, KLRC2, NOL9, PDLIM5, GALNT5, SLC35E4, STC2, CAMK2D, CCNE2, PNPLA8, ING3, GTF2H2, LOX, IPO7, ILKAP, LRRC8C, H2AC1,
PSG4, ADH1B, ABCB1, HRAS, ALS2, ANKRD13A, MMP16, NPPB, CCDC81, HECW2, ATP13A3, AAK1, ZNF45, FST, CACNG7, TRGV11, DOK1, NAV3, PCOLCE, HIVEP2, ASB1, SEMA5A, IK, HARS1, FLCN,
EYA3, UCN2, CCN1, TRPC4, EXT1, ITGA4, OR2A12, SRBD1, H2BC11, SEC22A, TRIM23, EXTL2, AP1M1, PHTF2, RAD54B, POU3F2, ZEB1, CYLC1, SLC35B4, C9, PITPNB, AFG2A, ABCA9, FKBP10, CNTNAP3B,
TSLP, CCDC50, SLITRK2, HERC4, FSD1, KLHL21, CDC42EP3, DCN, SRFBP1, TPM4, GRWD1, FHL2, AGTR1, SBF2, OR4S1, RCC1, ADAMTS6, ASPN, COL14A1, SSX4, MPDU1, SOX5, ENG, TOLLIP, LHX8,
MAGEB5, CACNA2D1, MAP1B, ARHGAP22, ATP2C1, FCRLA, CXCL12, FBLN5, STK32B, GBF1, MTMR9, FRMD3, LRP1, BRCA1, LRRC40, NLGN1, CRIM1, COL8A1, TEAD1, SERBP1, POFUT2, SERTAD2, ITGA1, ADAM29, PDLIM7,
CACNA2D3, LRRC39, SHQ1, STAG1, TUBA3E, CALN1, JAM3, BLID, COPZ2, ESCO2, DOCK10, NLGN2, SPARC, STAMBPL1, EBNA1BP2, MAGEA1, TNFRSF12A, PSG8, CNTNAP5, DGKI, FAM3C, FAT3, CENPO, SARM1, UACA,
UBLCP1, CAVIN1, SALL1, FOXL1, CLEC5A, ACP5, OR2K2, LOXL2, PTDSS1, FGF5, PAPPA2, AK5, SFRP2, LGR5, RNF212, PRDM8, ANXA10, IL6, JAKMIP2, RAB23, ZIC2, KRT34, CDH11, TICAM2, ADAMTS14,
SLCO1C1, OGG1, CD226, SYDE1, ERCC1, MCM4, LRP12, PELI2, PES1, ARHGAP24, TFPI, H2BC9, MYPN, RGS4, LOXL1, HMGA2, THADA, LRRC34, MGAT5B, EHD2, LSM11, ESM1, RARS1, NF2, VIT,
RCAN2, RXFP1, EPS8, NECAP2, CCNL2, UBE2D4, ST3GAL3, KPNB1, S100A7P3, DGKG, ADH6, PURA, ENOX1, RNF17, ROBO1, INHBE, RABAC1, SEMA6D, FSTL1, TBC1D23, TOX, BICC1, PCDH9, ZYX, MOCS1,
DNAJC13, RUVBL2, ADGRA2, VPS37A, CHRAC1, PDE4A, GEM, MXRA8, AFP, JAZF1, CDH13, NUP50, ETV1, BGN, RPP14, COL4A2, ADAM32, B4GALT2, H2AC6, VASN, PRELID2, CORO1C, OR51B6, FZD7, ROR1,
BTF3L4, SCARA3, TSPAN5, RECK, CD53, PCDHB12, REG3G, XRCC5, PLAUR, MIER1, TBXA2R, LRRC47, GPR151, BDKRB1, SSX8P, FMN2, CCL7, RARB, CTNS, FBXL13, RAB3B, RTL6, PLEKHM2, CHD1, NUCB1,
SLC25A32, NEK7, UNC5D, PXDN, PDAP1, ANKRD20A4P, RGS17, TAS2R10, WTIP, TCF7, ARL13B, PRRX2, TPTE, YKT6, LIFR, DRD5P2, LRRC58, GADD45B, MSRB3, SSX7, ZNF699, RFTN1, PLEKHG2, DDI1, PKD1,
ZZEF1, ATP6V1C1, SLC35A4, PHC2, OR9K2, PHF5A, LUM, FUS, TGFB1, PCDHGB3, RNF25, ANKRD20A2P, DPP9, DYNC1LI1, ZBTB47, ZNF804A, FBXO5, MCPH1, RBM22, EML1, MAFF, PLSCR4, SACS, PRUNE2, OR4C6,
RASSF1, PKD2, ABHD14A, SNTB1, FAM91A1, MYL9, SSX5, BST1, POLH, YWHAH, RBL1, VTA1, KCTD17, CCDC25, NRIP3, AP2A2, GNG11, COL3A1, DEFB121, DAAM2, SATB2, FOSB, ATOH7, PRKAR2A, HSPB6,
JUN, SP4, H1-2, PCBP4, MCOLN1, ACVR1C, SUPT3H, TRAIP, DPY19L1, GINS1, SYNJ2, GPR85, LAMB1, CALU, CLEC11A, SORCS1, BNIP1, ARMC1, MED8, NR3C1, GLIS3, SDC2, BACE1, CUBN, ITGB5,
KLF12, MANEA, NTNG1, EIF5A2, PDGFRL, LPP, ARHGEF1, TPTE2, PCGF6, ACTR3, MTF1, OR13C2, RTL9, PDE5A, SHOX2, RHOJ, NRG3, USP47, LIN37, COL5A1, HYCC1, VIRMA, CEP63, SH2D4A, FAM9B,
SMYD4, ZNF326, RIN1, DZIP3, FRG1, CTAG1B, VAMP3, DDR2, MEGF10, DAPK3, TFIP11, RBM28, EVI5, SKI, TIMP3, SLC1A1, ADAM12, CD81, TMEM39B, TRIO, G3BP1, MFAP5, EMILIN2, WDR1, MAGEB18,
PTPRG, ALPK2, ITGA10, OR4M2, PDE3A, ZNF560, OR4N4, LAMA2, DENND2A, OR4Q3, DRAP1, SSX2, OR4M1, EXOSC5, SLC39A14, IGLV2-8, CTHRC1, REG3A, ATP8B1, LINGO2, CDC42EP2, RNF182, POLE4, HS3ST5, UMPS,
UTP11, MAP3K6, TIPARP, BAALC, STK10, ATG9A, ATM, MCM8, PRKD3, SBSN, ADPRS, MMP19, EXOSC4, IFT56, ALG1, POPDC1, SERPINE2, ANKS3, WDR17, PTGFR, ZNF35, RNF11, WDR70, DNAJC9, HNRNPR,
MYL1, COMMD8, SAMD5, UBR4, HOXA4, ATR, DOCK7, MAPK7, BOP1, PTPRQ, OR5L2, MEG3, EIF2A, SCARF2, ARIH2, DAB2, SAMD3, RASA3, SH3GL1, PRKDC, CNN2, TNFRSF19, ECM1, DPH2, CACNA1A,
AHRR, PIGK, B4GALT4, SSX6P, NR1H2, ZNF474, ATAD3B, ATP2B4, GTSE1, NCLN, KCNJ2, TOMM22, NUMBL, CNTNAP1, ABCF2, LGALS1, FEN1, MYH2, TIMM22, RABGGTB, PSG6, DNAJC6, VIM, NPAT, SCHIP1,
HSPB7, OXSR1, DAGLB, PLOD3, ATG12, DPYSL4, HECW1, F2R, NXF4, APCDD1, LEF1, CTSB, GZMA, SSX1, CHIC1, ELMO1, ROCK2, RP9, PSD3, DST, ANKH, MAGEB2, RBPJ, PTGER2, KIF15,
TTC33, ZNF473, SRY, IL6ST, DNAH6, MCFD2, KCTD20, PLXNA1, LZTR1, PSG3, OR9G1, PIP4P2, PSG1, DNAJB5, KRTAP1-5, BIN3, ADAMDEC1, TM4SF4, CACNA1C, WIPF1, CORT, FTL, TAFA2, TSLIG3A, ACTR1A,
DPY19L4, PLG, PLEKHG4, MXRA7, NECTIN3, CEMIP2, POLR3H, RNF150, OR8D1, POLK, NR2F1, NCAPG2, PDCD11, ELOC, ARL6, CFHR1, RRM1, DNAJC18, RPLP2, KLHL18, TOE1, MBD3L1, DEFB110, BUD31, OR13C3,
IFNA7, KLK2, MCM5, TSR1, XRCC1, OR5F1, HDAC9, LTBP2, GRK5, GNL2, RGL1, ANKRD28, CCL26, PAK1IP1, RPS5, ZNF622, PALLD, CORIN, IMPDH2, MTREX, THOP1, RNF168, AFAP1L1, SLAMF7, CSAG1,
SPINK2, CREB5, HTN1, PLOD1, FAP, CCR10, DDX49, PRKD1, AGRP, PDE7B, EXOSC10, TACC1, DZIP1L, ZNF70, COMMD9, ZHX3, GPX7, KCTD9, FGF7, GPR4, CADM1, AMPH, CCBE1, LZIC, SBDS,
LRRC14, IL13, UHRF1, FNDC7, AGPAT5, CNOT9, STK17B, EDIL3, NPAS4, AMIGO3, TOP3A, PRPS1, TPRKB, MAPK12, VEPH1, PAFAH1B1, RECQL4, TCTA, RAPGEF6, DDOST, POT1, SLC35H1, NAV1, GREM2, H1-3,
ISLR, CDH18, USP19, SCUBE3, EIF4A2, RIPK1, OTUD3, CFL2, CCL2, CAV3, FKBP14, VEGFC, TCL6, BPGM, TYW3, FAM76A, FHAD1, WDR72, SCG2, SNAPC2, HTRA2, LRFN5, PLGLB1, TMEFF2, POLD1,
PPRC1, PSMC4, ETF1, TMEM190, PPP2R2B, MGAT5, DERL2, CENPI, FBXO43, MCM2, DIAPH3, SP140, PGBD1, IMPA1, ERG, PCDH18, RGS7, EPHA5, SSU72, CD59, MAGEC2, STEAP3, RNF215, ZSCAN22, PFAS,
TXNDC15, GBP3, P4HA3, GNAI2, OR4F17, EGFLAM, PPM1F, WDR35, CLIP3, ZNF655, DACT1, PIMREG, MICAL1, MSC, GATD1, H1-4, FOXJ3, PCDHB7, ABL2, DEFB128, OXTR, ITGB1BP1, GEMIN6, MEPCE, SLC2A5,
KLRC3, SLIT2, G0S2, OR8B2, CYP1A1, MYO10, RINT1, ZFP57, RPL37A, RRP9, STARD3NL, ST6GAL2, RECQL, MCM7, TAF12, SSX9P, NUDCD1, SMC6, AHI1, SAMM50, ANKFN1, NKIRAS1, FMNL3, LHB, ELAC2,
SLC14A1, TLE4, ZDHHC2, TENT5D, TRAK2, NT5E, ALCAM, THG1L, YIF1B, UBE2V2, HIPK2, ACTR8, KPNA4, KLF7, ZNF284, GMEB1, MRC2, STAC, NOL6, NRG1, TMCO4, WDR27, VRK2, GIPC2, CHRNB4,
WDR62, MAPRE2, UNC13C, TRIM64, RAD1, KRTAP6-3, NOL12, MYH4, GRID2, MRPL53, OSTM1, OR6C65, CBLB, ZNF696, PANK2, WASF2, STX2, PLOD2, PCLAF, NSUN4, TNFRSF21, OR3A2, ZKSCAN5, RIOK2, DNAJC16,
ARSJ, DPH3, WDR7, OR2J2, RBM14, BCS1L, IFITM3, AKT3, OR6C68, CTR9, ZEB2, H2BC12L, PIGL, RBM44, CLEC2B, OR2F1, RPS4Y2, PGGHG, ZNF208, SNAP25, NAGK, FNDC4, ATOH8, FER, SEC24A,
DNAH11, SNU13, OR5M3, CDKN2C, TTTY9A, EXOSC9, ANKRD13C-DT, ATP5MKP1, NCAPH, CNOT7, GULP1, UBL7, SRPRA, RPSA, AP2A1, SIRAL2, OR2G2, ENY2, KIAA1586, CMKLR1, RAB6B, POFUT1, FUCA2, CEBPZ, PCDHB15,
SMAD7, CXXC1, MTBP, MRPL35, VN2R1P, SENP7, CCDC18, LAMC1, SGTA, METTL6, GRPEL2, GSTM1, XPO7, ZZZ3, POLR3G, PORCN, ABI3BP, HSD11B1, BMP1, PVR, PKIA, PGF, MRO, DPYSL2, ZC3H12B,
EDNRA, RORB, HRH1, PPP1R12C, MYO9B, DMWD, KCNJ14, PLEKHO1, AMELY, SSX3, EIF3I, PNMA5, NUDC, GRPR, ANAPC13, TGFBI, MARCHF4, PTTG1, GNB3, SLCO1B3, KLRC1, ATAD3A, SMC3, KRT33B, CCDC88A,
ASPH, IGLV1-51, JOSD1, SP100, QTRT1, CAMK1, LCA5, SENP3, PPIH, OR2L8, SPANXC, PKIG, RPP40, SEMA3A, MTPN, ZPLD1, YJU2, TRAPPC1, DIPK1A, SLC24A5, KCTD10, CLTCL1, CHSY1, XRCC2, MAP4,
OR5J2, CLDN22, TPM1, SPANXA1, FNDC3B, FBXO38, HOXA9, MOCS2, ALPL, DOCK2, RAD54L, MIER2, RBMS1, RAD17, MYBBP1A, LRRFIP2, HS3ST3B1, EVC, UBE2J2, MFHAS1, TELO2, CRK, OR6W1P, HMCN1, FXR2,
RAD50, ACVRL1, PASK, PCGF1, CIMAP1A, SLC2A3, POLR1G, SLC17A7, POLRMT, NID2, COL5A2, PNMA2, SPANXD, ENPP2, SPC25, MAP2K3, BTN2A1, PTPN22, OR1S2, ANGPTL2, NLRP1, MAGEA12, FANCM, AQP1, WNT7B,
CRIPTO, MGAT1, CAPZB, ZC3H7B, OR4A13P, CERK, STIL, CADM3, NFATC4, CDC42EP1, HARS2, PRDM2, BMP2, DHX34, INSL5, TNS1, TM2D1, FOXF2, HBG1, TYMS, HMGB4, SDK2, S100A4, TJP2, YTHDC2,
BBS5, OR5B2, TNKS, LCE1B, SGO2, PCM1, CCR1, PRR3, ZBTB20, MYBL1, DPPA3, IGLV6-57, CCT6A, CTNND2, GML, DHX36, GPR162, PAGE2, CCDC39, SLC30A6, HTRA3, ENTPD4, AURKB, SH3BP4, USP34,
BAGE2, NOLC1, IL7R, COPS5, FANCE, AOX1, LNPK, SMAD5, ABCA13, DUSP14, PPP3R1, LEPROTL1, TRIM44, ATXN7, SLC9A5, MUSTN1, TRAK1, USE1, TMEM69, ITM2C, DPF3, MED31, BTD, CPEB2, PFDN6,
ANXA5, PREPL, IGHV1-69, OR1L6, PHACTR2, RTL8C, MAD1L1, SOCS4, OR2A14, LUZP1, MAP4K5, FBXO42, SAR1B, TRDMT1, OR4B1, BAZ1B, FIGNL1, RFC2, GBP5, SMG6, CDC37, COLEC12, NEFM, IFT57, MAP3K12,
SOCS3, FAM27E3, CAMK1G, CTTNBP2, SRPRB, KPNA1, WDR48, OR1E1, PRKCA, CDC7, MET, KCNT2, HSP90AB6P, ATF5, DCLK1, CLEC3B, CENPP, SF3A3, GLIPR1L1, ACTB, HSPA4, FAT4, S100A3, PARP8, ULK4,
CIC, RIC8B, RPL15, ENO1, RNF145, FOXN3, TNFAIP3, DPT, KCNE4, SYF2, YRDC, MPHOSPH10, CLCN6, R3HCC1, TOR1B, BACH1, PKNOX1, IFNA8, RANGAP1, KRTAP12-1, PXK, MDN1, PDZRN3, UBA52, ARHGAP18,
NDST1, C6, CSNK1G3, CARD11, FKBP11, RASA2, TRIB2, NRM, LEPR, FSTL3, CDCA2, RTN4, FRMPD4, AP2M1, ATAD5, ZNF576, RBMY1A1, LGMN, RASGRP3, PHF23, OR6C75, CDY1, HELLS, SLC25A17, AGK,
SPTLC3, OR13A1, WDR6, ZMAT3, MDFIC, MS4A4A, PHOSPHO1, RPL37, OTUD6B, ODC1, PRAME, SFXN1, EIF4G3, PFN1, SPHK1, DVL1, ZNF546, PARVB, ENDOD1, IRF1, MALT1, ANKRD10, SMN1, RNASEH1, LBP,
DLX1, MFAP4, P4HA2, TMED8, ZNF423, OR4D11, EXOC3, ZC3HC1, LTV1, FGF2, NANOS3, PCDHGA2, CR1L, GLMN, ATP6V1B2, ARHGEF10, UBE3C, ACTA2, KPNA5, ZNF521, CTSW, POLR1E, FAM107A, TBCCD1, GPATCH4,
SLC5A4, SLCO1B1, PPP3CB, TRIP12, LATS1, ELP3, RIF1, MFAP3, CAV1, KCNMA1, SPHK2, EIF3D, SHCBP1, HEATR5B, SERINC1, TNPO1, XKR3, GPATCH3, ABCE1, XAGE1B, IQCJ, TRIM41, GLT8D2, B3GALT1, GJA8,
PLAC9, CSN1S1, VPS13B, SOHLH1, CGB3, CCND2, GJA1, SLC19A1, P2RY8, TNFRSF9, TENT5A, AUP1, GBP1, RCC1L, PRKCSH, PER3, TNFAIP6, H3C14, FKRP, ADGRE1, TMEM109, AHR, SLFN12, ADA2, CCDC85A,
DBR1, OR10Q1, GRIN2A, EIF5A, BNIP3L, RAD54L2, CSAG4, PCDHB6, TRBV5-1, NRP1, DCTN4, BPNT2, IGLV5-52, COPS3, ZSCAN23, ZYG11B, CTAG2, LANCL2, GRB10, ABCF1, LENG1, ADH5, ZNF584, PPP2CB, ZMPSTE24,
TRPC2, TCN2, PEA15, PPM1G, SLC9A6, NCAPH2, DNAH2, WDFY1, OR13C5, CAPZA3, LHFPL6, OR2AG1, XPO1, SLC6A6, ANKRD7, MC1R, TBCEL, DDX56, TRIM63, AURKAIP1, DNAJB7, TNRC6A, LIN7C, WWTR1, MFSD1,
IRGQ, SAMD9L, FASTKD2, CCDC82, SERPINB8, A4GNT, RNASE9, SVEP1, RBM5, POLQ, SLC7A6, DDX19A, TRMU, DFFA, PRLH, MYO5A, DNAI3, TNIP3, ADORA2A, PSMD2, TRIM28, NSMCE2, GEMIN4, SNAI2, DHX57,
TGFBR3, MYL6B, GADD45A, MS4A13, PMCHL2, APPL1, H2AC21, EIF3G, TLX1, UBE2E3, SLC35F4, RBP4, CDC23, DEFB106A, DONSON, GATAD1, DHX33, OR11L1, EDN1, OR1G1, MPP1, TNNT3, RFT1, UBE2M, SMURF2,
TBCB, PPP1R8, KBTBD2, ANKMY2, CENPT, UFD1, SH2D5, NSUN3, HTR7, MCTP2, PTPN14, ZNF180, PCDHGA1, PSG11, CCNH, TBPL1, FBLIM1, H2BC13, CHMP7, SF3A1, TRDN, PLEKHG5, ASCC2, CDKN2D, COMMD2,
RPL28, CD2BP2, OR5D18, COMMD5, PTPN21, EIF2B3, FSIP1, MAP4K4, DISC1, GLIS2, ETV5, ACTN1, CENPK, IL2, SMCR5, RNF151, DNAJC8, ATAD3C, RPS16, CGB1, ELOF1, MYO1C, TMEM138, CNKSR3, HSPBAP1,
TRPC1, HAT1, UGDH, DCLRE1B, SH2D1B, TRIM56, TXNDC12, MACF1, NHERF2, RFC4, TMED1, CUL4B, TBP, GALNT10, FRMD6, ADAMTS4, CDK6, TRIP13, DISP1, AADAT, RPS2, C1GALT1, RPL32, DCLK2, OR2T1,
CAMK2N2, SERPING1, SERPINB2, CSTF2, DUSP1, MATR3, OR10A3, SEPTIN7, TOMM70, TFRC, FSD1L, TAS2R4, NFYA, NASP, ZBTB9, ZNF598, TMPRSS7, TOMM40, NBN, DYNC2H1, ANTXR1, MYH1, NUP155, LCE3E, PHACTR4,
FOXF1, PUSL1, RPA1, CHIC2, SRF, SLC25A26, EIF3A, FOXP1, ANKAR, UTP6, PRSS23, MEA1, POLA2, DEPDC1, IGLV11-55, CPA6, DPY19L3, TNNT1, BASP1, NRSN2, RPS20, ZNF668, HTR3C, TMEM161B, KIAA0753,
SYNJ1, UNC13A, SEC22C, NAP1L5, IGLV3-27, SPAG7, CHTF18, OR13J1, SLC25A14, TECTA, OSGEPL1, CLEC4D, CEP170, CYB5R3, SLC66A1, NTNG2, GPAM, MAP2K2, EIF4H, CDCA5, GYPC, RANBP6, USP24, TTC4, ACTN4,
WDR53, EEF1D, SH3RF1, DPYD, CHST3, BRIP1, ERFE, TUBA3C, SCRN1, DPPA5, PMAIP1, PALM2AKAP2, PIGW, NEDD4L, CLN8, POLR3F, ATP11C, PHLDB1, TMCO2, AQP7P2, APOBEC3B, SPCS1, CLDND2, CRISPLD2, OR2AK2,
GNPDA2, RHD, MCM3, ATXN1, ALMS1, AP4B1, WDR82P1, DCBLD1, KIFC3, TRMT6, AMACR, ZMYM6, APOL3, LRRC42, NPHP4, PLK3, TM4SF1, RPS9, TAS2R3, OR5H15, RUSC2, RELL2, CDC25A, DPH1, XPNPEP1
